Organism: Homo sapiens
Source: Enrichr library DisGeNET
Set type: genes associated with a disease
Resource: https://www.disgenet.org

Genes (12):
- AGT (angiotensinogen)
- AGXT (alanine--glyoxylate aminotransferase)
- ALB (albumin)
- APRT (adenine phosphoribosyltransferase)
- AR (androgen receptor)
- BGLAP (bone gamma-carboxyglutamate protein)
- CALCA (calcitonin related polypeptide alpha)
- CASR (calcium sensing receptor)
- IL6 (interleukin 6)
- SLC26A1 (solute carrier family 26 member 1)
- SPP1 (secreted phosphoprotein 1)
- VDR (vitamin D receptor)

Set: Urolithiasis
